Curated Gene Ontology annotations of one organism
Evidence codes: ISS sequence or structural similarity

L-tryptophan catabolic process (biological process, GO:0006569)
- kynA (Tryptophan 2,3-dioxygenase): involved in, ISS
- kynB (Kynurenine formamidase): involved in, ISS

L-tryptophan 2,3-dioxygenase activity (molecular function, GO:0004833)
- kynA: enables, ISS

arylformamidase activity (molecular function, GO:0004061)
- kynB: enables, ISS

heme binding (molecular function, GO:0020037)
- kynA: enables, ISS

Organism: Erythrobacter litoralis HTCC2594
